GO term: establishment of protein localization
Species: Aspergillus nidulans FGSC A4
Database: Gene Ontology annotations
Description: The directed movement of a protein to a specific location.
Identifier: GO:0045184
Synonyms: establishment of protein localisation; protein positioning; protein recruitment
Parent terms: is a establishment of localization
Child terms with annotated genes: protein targeting (59); protein transport (216); establishment of protein localization to extracellular region (5); establishment of protein localization to organelle (155); establishment of protein localization to membrane (69)
Aspect: biological process
Evidence codes: IEA electronic annotation

Genes annotated directly (2):
- ANIA_04685 (putative RAS small monomeric GTPase (Rsr1)): involved in, IEA
- ANIA_07721 (translocon subunit SEC61): involved in, IEA

Further genes annotated to more specific terms (266):
acnA, AN0122, AN5812, ANIA_00056, ANIA_00068, ANIA_00143, ANIA_00165, ANIA_00244, ANIA_00405, ANIA_00417, ANIA_00559, ANIA_00576, ANIA_00597, ANIA_00634, ANIA_00643, ANIA_00657, ANIA_00697, ANIA_00706, ANIA_00725, ANIA_00777, ANIA_00806, ANIA_00819, ANIA_00831, ANIA_00834, ANIA_00906,
ANIA_00922, ANIA_00926, ANIA_01064, ANIA_01089, ANIA_01105, ANIA_01154, ANIA_01161, ANIA_01177, ANIA_01190, ANIA_01223, ANIA_01238, ANIA_01282, ANIA_01283, ANIA_01293, ANIA_01352, ANIA_01401, ANIA_01442, ANIA_01525, ANIA_01526, ANIA_01741, ANIA_01892, ANIA_01940, ANIA_01973, ANIA_01981, ANIA_02014,
ANIA_02050, ANIA_02056, ANIA_02086, ANIA_02120, ANIA_02164, ANIA_02169, ANIA_02222, ANIA_02224, ANIA_02238, ANIA_02281, ANIA_02418, ANIA_02438, ANIA_02456, ANIA_02461, ANIA_02474, ANIA_02521, ANIA_02686, ANIA_02731, ANIA_02991, ANIA_03003, ANIA_03012, ANIA_03026, ANIA_03029, ANIA_03080, ANIA_03098,
ANIA_03122, ANIA_03131, ANIA_03302, ANIA_03375, ANIA_03434, ANIA_03454, ANIA_03576, ANIA_03642, ANIA_03643, ANIA_03747, ANIA_03803, ANIA_03842, ANIA_03934, ANIA_04043, ANIA_04053, ANIA_04056, ANIA_04207, ANIA_04281, ANIA_04293, ANIA_04416, ANIA_04446, ANIA_04450, ANIA_04463, ANIA_04499, ANIA_04547,
ANIA_04551, ANIA_04580, ANIA_04589, ANIA_04612, ANIA_04633, ANIA_04724, ANIA_04728, ANIA_04862, ANIA_04876, ANIA_04886, ANIA_04915, ANIA_04951, ANIA_04961, ANIA_05020, ANIA_05127, ANIA_05453, ANIA_05482, ANIA_05499, ANIA_05519, ANIA_05536, ANIA_05588, ANIA_05625, ANIA_05627, ANIA_05641, ANIA_05705,
ANIA_05710, ANIA_05717, ANIA_05724, ANIA_05819, ANIA_05895, ANIA_05912, ANIA_05950, ANIA_05951, ANIA_05972, ANIA_06006, ANIA_06058, ANIA_06080, ANIA_06143, ANIA_06258, ANIA_06269, ANIA_06348, ANIA_06397, ANIA_06493, ANIA_06515, ANIA_06531, ANIA_06591, ANIA_06627, ANIA_06734, ANIA_06738, ANIA_06898,
ANIA_06915, ANIA_06920, ANIA_07016, ANIA_07037, ANIA_07047, ANIA_07106, ANIA_07360, ANIA_07481, ANIA_07499, ANIA_07549, ANIA_07602, ANIA_07682, ANIA_07731, ANIA_07741, ANIA_08040, ANIA_08059, ANIA_08194, ANIA_08222, ANIA_08226, ANIA_08229, ANIA_08246, ANIA_08291, ANIA_08488, ANIA_08710, ANIA_08719,
ANIA_08795, ANIA_09105, ANIA_09109, ANIA_09118, ANIA_09396, ANIA_09460, ANIA_09467, ANIA_09526, ANIA_10034, ANIA_10112, ANIA_10129, ANIA_10159, ANIA_10215, ANIA_10367, ANIA_10404, ANIA_10407, ANIA_10754, ANIA_10828, ANIA_10849, ANIA_11019, ANIA_11123, ANIA_11133, ANIA_11344, aps2, apyA,
arfA, atg3, atg4, bro1, cdc48, creD, digA, egd2, erf2, erv25, get1, get3, grpE, hse1, hsp70, hulA, kapA, mdm12, mdmB, mmm1, mon1, mvp1, nap1, nic96, npl4,
ntf2, palF, pam16, pam17, pam18, pbsA, pex1, pex10, pex12, pex13, pex14, pex19, pex20, pex6, pex7, pfa3, pfa4, pfa5, sam50, sar1, sec11, sec13, sec17, sec23, sec24,
sfh5, sly1, snf7, snx4, snx41, swf1, tim10, tim21, tim44, tim50, tlgB, tom40, tom70, vp16, vps10, vps27
